Organism: Bos taurus
Source: Gene Ontology annotations
Aspect: biological process
Evidence codes: IBA biological aspect of ancestor; IEA electronic annotation

Genes annotated directly (4):
- SWAP70 (switching B cell complex subunit SWAP70): involved in, IEA
- LIMA1 (LIM domain and actin binding 1): involved in, IEA
- PLEKHH2 (pleckstrin homology, MyTH4 and FERM domain containing H2): involved in, IBA; IEA
- PIK3CA (phosphatidylinositol-4,5-bisphosphate 3-kinase catalytic subunit alpha): involved in, IEA

Further genes annotated to more specific terms (26):
ADD2 ADD3 AVIL CAPG CAPZA1 CAPZA2 CAPZA3 CAPZB EPS8 GSN LMOD1 LMOD2 LMOD3 SCIN SPTB SPTBN1 SPTBN2 SPTBN4 SVIL TMOD1 TMOD2 TMOD3 TMOD4 TWF1 VIL1
VILL

GO term: negative regulation of actin filament depolymerization
Any process that stops, prevents, or reduces the frequency, rate or extent of actin depolymerization.
Identifier: GO:0030835
Synonyms: actin filament stabilization; down regulation of actin filament depolymerization; down-regulation of actin filament depolymerization; downregulation of actin filament depolymerization; negative regulation of actin depolymerization
Parent terms: is a regulation of actin filament depolymerization; is a negative regulation of cytoskeleton organization; is a negative regulation of protein depolymerization; is a negative regulation of supramolecular fiber organization
Regulates: negatively regulates actin filament depolymerization
Child terms with annotated genes: actin filament capping (26)
